# diacylglycerol biosynthetic process

Organism: Sus scrofa
Source: Gene Ontology annotations
Aspect: biological process
Evidence codes: IBA biological aspect of ancestor; IEA electronic annotation; ISS sequence or structural similarity

The chemical reactions and pathways resulting in the formation of diacylglycerol, a glyceride in which any two of the R groups (positions not specified) are acyl groups while the remaining R group can be either H or an alkyl group.

Genes annotated directly (6):
- A0A287A5H8: involved in, IBA
- GPAM (glycerol-3-phosphate acyltransferase, mitochondrial): involved in, ISS
- MOGAT1 (monoacylglycerol O-acyltransferase 1): involved in, IBA
- MOGAT2 (monoacylglycerol O-acyltransferase 2): involved in, IBA
- PLA2G15 (phospholipase A2 group XV): involved in, IEA
- PLCE1 (phospholipase C epsilon 1): involved in, IEA

Identifier: GO:0006651
Synonyms: diacylglycerol anabolism; diacylglycerol biosynthesis; diacylglycerol formation; diacylglycerol synthesis; diglyceride biosynthesis
Parent terms: is a diacylglycerol metabolic process; is a acylglycerol biosynthetic process
